Organism: Homo sapiens
Source: Harmonizome dataset Pathway Commons Protein-Protein Interactions
Set type: interacting protein
Association: protein-protein associations from low-throughput or high-throughput protein-protein interaction data
Measurement: association by data aggregation

Genes (516):
ABR ACAP2 ACOT11 ACTN4 ADAM10 ADRM1 AGK AHNAK AIDA AKT1S1 ANKRD11 ANXA1 ANXA11 ANXA2 ANXA3 ANXA4 ANXA5 ANXA6 ANXA7 ANXA9 AP1G1 AP1M2 AP2A1 AP2B1 AP3D1
APP ARAP1 ARCN1 ARF1 ARF4 ARHGAP35 ARHGAP8 ARHGEF10L ARL1 ARL2 ARL6IP1 ARL8A ASAH1 ASPSCR1 ATG5 ATG7 ATM ATP6V0C ATP6V0D1 ATP6V1A ATP6V1B2 ATP6V1C1 ATP6V1C2 ATP6V1D ATP6V1E1
ATP6V1G1 ATP6V1H BAZ1A BAZ1B BCAP29 BCAP31 BCCIP BET1 BIN1 BLOC1S5 BLOC1S6 CAB39 CACYBP CADPS2 CALR CANX CASK CCDC50 CCND1 CCT3 CCT4 CCT5 CCT8 CDC42 CDC42BPB
CDC5L CDIPT CDK1 CDK4 CDK5 CENPV CEP55 CFL1 CHD3 CHD4 CHMP1A CHMP1B CHMP2A CHMP5 CHP1 CISD2 CKAP5 CLTA CLTC CNN2 CNPY3 COG3 COG4 COMMD3 COPB1
COPB2 COPE COPG1 COPZ1 CPNE1 CPNE3 CSNK1A1 CSNK2A1 CSNK2A2 CTNNB1 CTNND1 DCTN2 DCTN3 DDX17 DDX3X DDX3Y DDX5 DGKK DGKQ DIAPH1 DIDO1 DNM2 DNMBP DOCK1 DOCK5
DOCK6 DST DUSP3 DYNC1H1 DYNC1I2 DYNC1LI2 ECSIT EEF1A1 EEF1A1P5 EEF1A2 EGFR EHD1 EHD4 EIF2B1 EIF2B2 EIF2B3 EIF2B4 EIF2D EIF2S2 EIF2S3 EIPR1 ELMO3 EPB41L2 EPHA2 EPS8
EPS8L2 EPS8L3 ERGIC1 ERGIC3 ERLIN1 ERLIN2 EXOC1 EXOC2 EXOC3 EXOC4 EXOC5 EXOC6 EXOC7 EXOC8 FGD4 FLNB FLOT1 FNBP1L FRMPD3 FUS GAA GBF1 GDI2 GIGYF2 GLYR1
GNA11 GNAI1 GNAI2 GNAI3 GNAS GNB1 GOLGA2 GOLIM4 GOLPH3 GOPC GOSR1 GOSR2 GPRC5A GRB2 GRIPAP1 GSK3A GSK3B HCFC1 HGS HLA-C HOOK1 HSPA1B HSPA1L HSPA5 HTT
ILKAP IPCEF1 IQGAP1 IQGAP2 IQGAP3 IRF3 IST1 JAK1 KCTD9 KHSRP KIF1A KIF20B KIF2A KIF4A KIF5B KIFC1 KLC1 KLC2 KLC4 LAMP1 LGMN LGR5 LIN7C LMO7 LRCH4
LRP10 MAD1L1 MAD2L1 MAP2K3 MAP2K4 MAPK1 MAPK14 MAPK3 MAPK7 MAPK8 MAPK8IP3 MAPKAPK3 MAPRE1 MARK2 MCM2 MOSPD2 MRPS27 MTOR MVP MYH9 MYL6 MYL6B MYO7B MYOF NAPG
NCAPG NIBAN2 NME4 NRAS NRBP1 NSF NSMCE3 NUDC NUP50 OSBP OSBPL10 PDCD4 PDCD6 PDCD6IP PDS5A PDS5B PFKP PGAM5 PHB1 PHB2 PIK3C2B PIK3R1 PIN1 PITPNA PITPNB
PKN2 PLA2G4A PLA2G4B PLEC PLEK2 PLEKHA2 PLEKHA5 PLEKHA7 PLEKHF2 PLEKHG3 PLEKHH1 PLIN3 PLS1 POLD1 PPM1A PPP1CA PPP1CB PPP1R7 PPP1R9B PPP2CA PPP4R3A PPP5C PRAF2 PRKAB1 PRKAG1
PRKAR2A PRKCD PRKDC PSEN1 PTK2 PTP4A1 PTPN1 RAB10 RAB11B RAB13 RAB14 RAB17 RAB18 RAB19 RAB1A RAB21 RAB23 RAB2A RAB33B RAB35 RAB3GAP1 RAB43 RAB5A RAB5B RAB5C
RAB6A RAB7A RAB8A RAB9A RABAC1 RABEP1 RABL3 RABL6 RAC1 RACGAP1 RACK1 RALA RALB RAN RANBP1 RANBP17 RANGAP1 RAP1A RAP1GDS1 RAP2B RAPGEF4 RASL11A RBX1 RHEB RHOA
RHOT1 RHOT2 RIF1 RIMS1 RINT1 RMND1 RPS6KA5 RRAS2 RSF1 RSU1 RTN3 RTRAF RUVBL1 SACM1L SAR1A SCAMP1 SCAMP2 SCAMP3 SCARB2 SCFD1 SCFD2 SCP2 SDF4 SEC22B SEC23A
SEC31A SEC61A1 SEC61B SEL1L SEPTIN10 SEPTIN11 SEPTIN14 SEPTIN2 SEPTIN7 SEPTIN8 SEPTIN9 SFT2D3 SGK3 SHB SIGMAR1 SKP1 SLC25A33 SLC30A9 SMAD2 SMAD4 SMC1A SMC2 SMC3 SMC4 SNAP23
SNF8 SNPH SNX1 SNX12 SNX13 SNX14 SNX2 SNX3 SNX4 SNX5 SPECC1L SPTBN1 STAG1 STAM STAMBPL1 STARD10 STARD5 STAT1 STAT3 STEAP3 STOML2 STX12 STX16 STX17 STX18
STX3 STX4 STX5 STXBP2 STXBP3 SWAP70 SYK SYNE2 SYNJ2BP TAGLN2 TAP1 TAP2 TBC1D4 TCP1 TEC TFG TFRC TJP1 TJP2 TLN1 TLN2 TM9SF1 TMED10 TMEM109 TNFAIP8
TOM1 TP53BP2 TPX2 TRAF6 TRAPPC3 TRAPPC4 TRIM24 TRIM28 TRRAP TSGA10 TUBA1A TUBA1C TUBB TXLNA TXLNG UBC UCHL3 UHRF1 ULK3 UNC93B1 URGCP USE1 USH1C USP8 USP9X
VAC14 VAMP3 VAMP7 VAMP8 VAPA VAPB VASP VAT1 VAV2 VIPAS39 VPS16 VPS18 VPS25 VPS26A VPS28 VPS29 VPS33A VPS33B VPS35 VPS36 VPS37B VPS4A VPS4B VPS51 VPS52
VPS53 VTA1 VTI1A WASF2 WASHC2A WASL WRNIP1 XPO4 XPO5 XPO7 XPOT ZFPL1 ZFYVE1 ZW10 ZWILCH ZWINT

Gene list: EIF2B5
eukaryotic translation initiation factor 2B, subunit 5 epsilon, 82kDa. This gene encodes one of five subunits of eukaryotic translation initiation factor 2B (EIF2B), a GTP exchange factor for eukaryotic initiation factor 2 and an essential regulator for protein synthesis. Mutations in this gene and the genes encoding other EIF2B subunits have been associated with leukoencephalopathy with vanishing white matter. [provided by RefSeq, Nov 2009] (NCBI Entrez Gene Database, 8893)
Link: http://www.ncbi.nlm.nih.gov/gene/8893
